# Bladder cancer

Organism: Homo sapiens
Source: Harmonizome dataset GWAS Catalog SNP-Phenotype Associations
Set type: phenotype
Association: gene-phenotype associations by manual GWAS curation
Measurement: genetic association by data aggregation from genome-wide association and other genetic association studies

An urinary system cancer that results_in malignant growth located_in the urinary bladder. (Human Disease Ontology, DOID_11054)

Genes (9):
TACC3 CLPTM1L PSCA SLC14A1 MYNN LSP1 CDKAL1 PAG1 MCF2L

Link: https://www.ebi.ac.uk/gwas/search?query=Bladder cancer
